TGA1 binding targets
Arabidopsis thaliana, Plant Cistrome DAP-seq (O'Malley et al. 2016)

Family: bZIP
Product: bZIP transcription factor family protein
GEO sample: GSM1925778
Assay: DAP-seq on PCR-amplified, unmethylated leaf genomic DNA
Peaks: 8288
Target rule: peak summit from 1,000 bp upstream to 200 bp downstream of the gene start

Genes with a peak near their start (2960):
EC1.2, UVR3, CRK3, SRS7, CSD1, GRI, AT3G14067, SPA1, AT2G46810, AT2G18670, AT2G43240, HISN5B, WAVE2, EMB2769, ABCC13, AT2G46495, AT1G06860, AT2G21760, AT5G14470, AT3G55520, CYP71B16, DJ1B, AT4G32750, AT4G11320, CDSP32,
CKX7, AT1G20970, EXO70H7, AT1G77020, NPG1, MIR405a, CSLA11, CYP71B24, AT2G27660, AT2G40780, AT1G23710, CYP89A5, AT4G21240, AT2G36030, AT3G53320, CCP1, AT1G68300, ELC, AT3G58450, AT4G25170, AT5G57100, AT5G64250, PABN1, AT1G13160, FEY,
UGT73B4, MSS1, LUG, AT4G19420, CPK5, AT3G28590, CLE25, NAC004, AT1G44160, RTM2, TROL, AT4G34630, NUDT10, AT1G79710, AP3, AT4G37480, AT1G80530, AT2G46787, MYB47, AT2G24130, DAC, AT3G57540, AT3G51980, AT3G13340, AT3G13670,
NAC014, AT4G15620, BTS, FH6, AT3G61930, COR314-TM2, AT1G75335, AT4G32375, AT5G67130, AT1G62870, PC1, AT2G40400, CKX5, LCR75, AT1G01225, AT2G37660, MFP2, AT2G29260, HTB11, PCAP1, AT1G07820, AT5G39120, AT1G02700, ESL1, LBD11,
AT2G41945, AT3G12440, AT4G31930, TET3, FBS2, AT1G05805, AT2G20250, NAC089, AT1G04555, AT1G36675, AT5G46295, AT1G11480, AT4G26450, AT3G26470, NF-YA1, AT2G15555, AT3G02335, AT5G65370, UGE1, AT1G52600, XRCC4, AT3G22770, AT1G12451, ATZW10, AT4G22235,
AT1G68580, RLP1, AT5G15500, AT2G37370, AT5G11400, ETFQO, HO4, SDIR1, AT5G14390, AT3G01310, AT2G01580, AT1G18770, PUM18, AGY1, AT4G35710, AT4G03450, AT3G54970, AT3G27884, CNX2, AT1G67540, ACOS5, EIP9, NET1A, AT4G20080, AT2G48130,
TAC1, AT1G26450, FZF, AT4G15010, AT5G22450, AT1G77220, AT5G14080, AT4G33560, AT2G33710, MAC5B, AT4G10940, emb2386, AT3G18860, AT2G35605, AT5G39250, AT3G01572, MIOX1, PAL3, GSTU1, TSO1, AT5G42570, PID, AT2G46550, SPS2F, AT4G13180,
HYR1, AT3G43583, AT3G60750, AT1G07030, SDG14, AT1G42480, AT3G22723, TSF, TGA1, AT4G39240, AT1G47820, SYP121, FUT4, PRHA, ZIF1, AT2G01600, AT1G45688, AT2G36930, AT5G16110, AT3G57890, AT5G04310, AT4G30260, AT1G62420, AT4G12735, SHL1,
AT5G64552, FDM2, AT4G38280, AT5G23890, AT1G29640, AT3G29633, PMEPCRA, AGL14, AT2G23790, AT3G51700, AT1G68670, AT4G10925, AT5G35380, AT5G04020, AT4G01810, AT3G14880, AT2G22530, AT1G26799, AT3G46470, AT3G49310, AT3G59270, FKBP13, AT5G48320, ACT4, COR27,
AT3G53650, AT4G30993, AT3G50850, RNS3, MEE62, NIMIN-3, ALS3, AT5G19390, MIR164c, AT3G31910, scpl29, TCP15, AT1G26900, OPR1, ABA1, AT2G42150, AT1G06980, AT1G74510, AT5G18190, AT5G19940, ABCA3, AT3G11395, GUN4, AT2G39782, ATLP-1,
PATL1, AT1G75800, AT4G25620, AT3G29720, AT4G18940, ROT3, AT5G65120, AT3G58020, AT1G21680, TAR1, AT1G14549, APT2, AT5G58620, RRTF1, AT3G05937, HD2B, AT3G07565, AT3G52060, ABCI17, RFL1, AT2G24440, PSI-P, AT4G35410, AT3G29075, EXL4,
AT2G36140, GATA10, U3D, AT1G33430, AT1G14310, AT5G52901, AT5G38590, AT4G37295, PSY1, AT2G01422, AT1G10340, AT4G22870, AT1G18871, SWEET9, WIP2, AT3G49650, MAC5A, SWEETIE, AT5G04270, MPK20, PFL, AT5G63085, AT3G18815, AGC1.5, MUR1,
CALS1, LHT7, AT1G27461, SCP2, AT3G47370, AT5G47590, AT4G33770, AT5G66740, AT3G54000, SESA3, AT2G02520, FKF1, RGL1, AT2G21810, AT5G56190, AMSH1, AT1G16560, AT2G28730, UGT72B3, AT2G30766, MYB22, MGT1, TPR2, NF-YC9, AT3G06570,
AT3G51710, ARD3, ABCC2, EXO70H4, AT3G61270, SSI2, AT2G22760, HUB2, FUC95A, PSAL, AT5G22210, AT3G52760, AT3G55690, SQS1, NUDT3, SOT7, B70, GAMMA-H2AX, MGDC, GSTU24, AT2G15320, AT3G50320, BGLU43, AT3G02840, AT1G59570,
CEJ1, AT3G12545, AT2G44304, AT4G35360, LSM6B, WRKY46, AT3G20015, AT1G65720, AT2G23171, AT5G17750, AT4G01865, AT5G46380, STP14, AT3G62320, AT4G38070, SCPL15, AT3G27360, RPF3, EARLI1, AT1G21810, AT5G67220, AT4G39570, NF-YB11, ABCB7, RPC14,
AT1G32970, AT3G05430, AT5G66330, HAE, AT2G29810, AT1G55230, AT2G01554, AT4G16410, AT4G17200, XERO1, PSAN, LACS9, AT3G46020, AT4G31340, RLP26, NQR, AT2G09970, scpl1, AT5G64970, AT1G67855, AT1G17570, AT5G67200, SNRK2.3, AT5G26060, AT5G26912,
AT4G21310, AT1G03260, TRY, AT5G18340, AT3G18770, AT3G02400, AT4G08550, AT1G10150, SMO1-2, AT5G37690, PEN3, AT4G19190, AT2G38823, NIMIN1, AT3G13510, ASPGB1, AT1G77405, BETA-UP, AT1G72200, AT3G25950, TAO1, AT4G29735, AT5G17000, AT4G20700, AT4G13450,
GALS3, AT1G31835, AT3G27025, AT4G26810, AT3G24516, AT3G13760, AT1G34580, CKS, AT3G20898, AT1G14240, AT1G22080, smB, AT3G44430, AT1G74390, AT4G15020, PFD6, AT5G52140, CDT1B, AT5G03820, AT4G17900, PSB28, AT1G27090, AT5G28821, AT2G34970, UMAMIT20,
NPR4, AT2G34355, AT3G45220, AT3G21600, GAMT2, AT2G39210, APC11, SK15, RPL10B, AT2G32315, RLK902, SBTI1.1, AT3G56350, AT3G56360, AT4G20210, PSBO2, GALS2, AT4G18501, AT5G07090, AT2G43390, AT1G21670, AT1G28760, ALA3, AT3G20340, AT1G15120,
MBD7, MAPKKK7, AT5G22560, AT1G78910, AT5G55290, AT4G12290, AT5G51150, MIR166f, AT4G18820, AT5G11870, AT3G12587, AT1G02350, PDE340, PSRP3/1, SESA2, HK5, AT1G76800, AT1G53010, AT2G18520, AT5G42320, CYCT1;2, SULTR3;1, SPY, AT2G02610, UMAMIT36,
CLE42, AT1G27921, AT1G03670, AT3G51990, KCO1, IDH-V, AT2G33180, CLT1, AT1G20132, SEX4, ERF15, AT5G66780, AT1G12050, AT1G29020, AT3G52690, RVE1, PUB29, AT1G77040, AT3G61755, AT2G33260, AT2G14520, AT4G19550, AT4G23493, SCPL45, EXL3,
PYRB, NADK1, NF-YA7, AT2G21030, AT1G53400, AT4G12830, AT1G15970, AT2G35736, AT5G42440, PTAC16, CDF3, AT3G27400, AT2G44300, ATTPPA, AT5G02000, MYA1, ACDO1, AT1G20030, AT2G41950, CHR5, SPK1, AT5G14120, AT3G15870, AT5G54365, AT5G64220,
AT3G22250, SHV3, AT1G07830, UGT88A1, UGT75B1, PHT1;5, AT4G14480, AT2G09990, PUM19, MMZ2, AT5G20700, MEE18, RHA1B, AT5G49555, OEP16-1, AT3G60510, AT1G29120, AT3G59940, AT2G37810, AT2G46290, EPR1, AT2G38840, AT4G25180, CYP704B1, DREB2C,
AT3G22410, UMAMIT3, AT3G11780, XRCC2, HA7, AT1G56145, AT2G21690, AT3G63233, AT2G31945, AT5G02025, DUO1, AT5G19190, TRX-M4, DML1, AT1G20500, AE7, AT3G52860, AT59, AT5G04500, AT1G23700, AT1G74830, AT5G13470, BRCA2(IV), AT3G60790, AT3G16280,
IQD22, AT2G37750, AT2G30720, AT5G56800, AT3G63020, AT5G40660, EXO84B, AT3G44950, AT1G77780, TSC10B, BLH8, AT2G43120, CYP71B14, SPT42, AT1G49850, AT4G16745, AT3G53402, AT4G32760, AT4G33625, AT2G27480, AT2G19410, AER, AT3G29639, CCT2, AT2G36780,
AT5G25930, AT2G37150, AT1G67238, SNOR37-2, TGA7, AT5G27470, EMB2771, ADK, AT4G23882, RAC2, EXLA2, AT3G21650, AT4G29260, LBD37, AT5G23405, MIR158a, AT5G09560, AT3G61035, PRR1, AT1G08005, DHDPS1, AT1G80550, AT4G35130, AT3G09540, AT4G27900,
AT5G04347, AT3G58290, CYP91A2, AT4G22265, ABCG17, AT3G13224, CRT1b, AT5G37960, AT4G15120, AT5G43870, TRM17, AT3G04960, LSM2, AT3G53330, AT5G25080, AT1G19200, ABCB19, AT3G13940, AT3G07760, GRP19, AT2G15960, AT3G16310, GPP1, AT1G04650, AT1G12600,
AT3G62360, AT5G18740, AT3G01170, ECA4, AT5G02580, AT1G77890, AT1G80910, DGK3, AT5G64830, GDPD5, STM, AT2G40600, AT4G35170, AT5G53930, AT3G29230, AT3G60480, c-NAD-MDH1, LCR66, AT3G32905, OCT5, LBD18, AT2G25169, AT4G24110, AT3G05425, CYP702A2,
LPAT5, IAA16, TK1a, IKU1, CCR1, AT2G34480, AT4G28290, AT2G37140, UGT73B5, XCT, emb1441, AT3G62988, AT2G27389, THH1, CYP71A13, AT1G65140, UBP24, FIP1, AT1G13640, AT3G28900, AT2G02410, AT5G55110, AT4G22230, AT5G59740, AT2G28940,
AT2G23400, AT5G64816, UBP1A, HWI1, AT3G49820, AT2G32600, ATAF2, UPL7, AT5G22150, IRX15-L, APS1, AT2G16210, AT4G29390, AT1G10020, AT4G15955, AT1G80850, AT4G00695, AT5G63120, CYCP4;1, BAM1, CER1, AT5G14990, AT1G22900, MUR3, AT3G01860,
AT1G68430, AT3G23700, AT2G17160, PAO4, AT5G03050, AT2G33490, AT1G73170, AT2G15695, UGT73D1, AT3G52670, FLA10, BGLU44, AT2G39430, ANTR2, AT5G66790, AT5G35690, DL1E, AT1G23440, ATCSLB05, AT1G24130, AT1G80580, AT5G62770, AT2G29360, AT4G05523, NdhO,
AT2G46160, AT3G24518, AT1G53550, AT5G04750, PIN7, BZIP27, GLR2.2, RPN12b, AT1G29870, AT4G37895, AT1G60380, AT2G47610, PEX12, IBR10, EDR2, MRH1, CKA3, AT3G43250, AT4G37409, AT1G17450, CYCD7;1, MYB3R-3, BXL3, AT4G23080, AT3G08780,
CS26, AT4G01335, NCED5, ATSYTF, CYCB3;1, EMB2754, AT5G16980, AT4G16447, AT4G34690, AT3G27120, AT5G45700, AT2G38510, AT5G53440, AT3G13335, PD1, AT1G77500, hemb2, AT1G11320, DWA3, AT4G26095, AT5G23280, AT3G48480, AT2G20470, AT4G39195, FLP1,
AT1G11060, AT4G24710, AT4G14620, AT3G06070, AT5G07860, AT2G40910, AT4G01140, AT3G09010, AT2G32910, HIT3, AT2G37160, GRP2B, APR2, HVT1, AT3G02120, MIR419, PRN, AT1G15250, GUT1, AT3G17950, AT5G38000, AT1G02110, RPS15AD, AT5G23650, PUB14,
LAC13, FAD6, AT1G34050, AT1G11300, AT2G46630, AMT1;5, AT2G28625, AT3G25840, AT4G31510, AGD2, AT3G50685, NOXY38, AT3G52730, CRK27, AT1G74400, AT4G13010, AT5G67410, AT5G01800, AT3G05935, APK1A, IQD23, ZIGA4, AT5G09370, ORG1, AT5G01880,
NDA1, AT4G28790, AT3G16020, ARI15, FBS1, AT4G18590, EX1, AT3G13310, AGT3, AT3G59390, AT3G10680, CYP89A3, AT1G36095, AT2G35040, AT2G36632, SAR1B, AT5G15120, AT2G12461, MT1B, MAPKKK14, AT3G06220, AT2G32150, AT3G49140, STV1, AT1G79090,
AT3G17530, AT1G56085, SYP73, AT1G06010, AT1G26665, CPI1, AT1G47970, AT1G73480, AT1G64120, ASL15, TBP2, AT3G19274, EMS1, TBL27, AT4G31695, AT1G55220, AT3G45510, AT1G11880, AT1G18486, AT5G02160, AT1G62935, AT1G58310, SKIP5, AT2G43260, AT2G21700,
MIR172a, AT3G02340, AT5G52950, BHLH92, AT5G27760, AT3G07730, SDG21, AT3G42160, VTC5, ABO3, AT5G22490, AT1G60080, AT5G64230, PGLCT, AT5G52960, AT1G22067, AT2G46520, POM1, GAPA-2, AT1G22910, YLS7, ZYP1b, AT5G27290, SYP81, AT1G20225,
AT1G08592, AT3G17152, SCO1, AT5G65540, AT1G69800, QRT2, MAPKKK17, AT5G24480, AT2G22145, CPD, IWS1, AT1G65250, AO, AT4G22592, AT5G28060, NF-YB5, DSPTP1, DGD1, AT3G26050, AT2G43540, AT4G12370, AT-HSFA5, AT2G37470, ABCC8, AT5G30495,
AT3G62860, AT2G24550, AT4G23530, AT4G29905, AT4G39270, NRT2:1, AT2G39170, RHA1A, AT3G06750, PKT3, AT2G47740, AT5G23760, GS1, IDD16, p24beta2, AT2G40004, ARP5, AT1G04420, AT2G37290, MPK3, AT2G17695, AT1G15470, AT2G42750, AT5G03350, AT3G12370,
AT4G20220, AT1G31720, GGT4, STY17, AT5G66120, AT2G01023, AT1G65270, FZL, AT5G08270, AT3G29310, AT1G76600, AT2G22610, AT1G27060, PNG1, AT2G32795, LOG5, AT1G74140, AT5G67010, AT4G09530, AT3G11300, AT3G60200, GAPCP-1, AT1G18335, EDA4, NAC006,
SAD2, TIL2, ABCG27, TET14, TPPG, AT5G51440, ZIP4, ST2B, SYP61, AACT1, AT2G28060, AT3G22090, AT5G40490, MIPS1, AT5G05300, AT3G04330, AT1G51210, AT2G25570, ZIP6, AT5G67350, TIC21, ABO6, AT2G06500, AT5G64910, SMB,
SIRANBP, AT1G76020, DEAR2, AT3G50651, AT2G29880, AT5G20885, AT4G30400, AT1G67250, AT5G55040, AT3G01960, TPR6, CIPK1, UGLYAH, CPN60A, AT4G00085, MEE15, AT4G06701, AT4G10970, AT3G28370, AT5G65925, CBL1, AT1G03940, AT5G64500, AT3G46390, AT5G25070,
WR3, AT4G21926, AT1G70949, AT1G74370, AT3G13930, AT5G55855, AT2G38646, AT3G61960, AT1G36745, KNATM, AT3G56600, AT4G08630, AT4G28703, CIPK15, AT1G24530, FOLB2, AT1G03743, AT1G23040, MBD4, AT1G14550, AT3G01324, MLO11, FIP2, PERK14, FaTA,
AT5G17660, AT5G24040, PGR5, AT1G08670, AT3G47610, HUA1, AT4G37420, ABIL1, AT5G44375, GH3.4, AT1G09920, AT3G59020, AT4G19130, AT5G45630, AT5G02240, WNK6, XRN4, BEE2, AT2G28200, WAKL2, AT5G49560, AT4G17580, LPA3, AT3G14380, TBL9,
AT1G75740, CYP707A4, AT2G31850, AT1G03270, AT2G43550, AUG5, VAMP725, ZFP1, AT2G29430, AT5G64170, U1.5, AT2G17150, PANK1, AT4G18205, COR413IM1, DAA1, TGG1, HON4, DMC1, AT4G03540, AT1G69170, AIG2L, AT3G59765, LHB1B1, AT4G04730,
NAC083, MRL1, AT5G26070, AT1G50732, AT1G50450, AT1G65240, AT5G47190, AT2G04395, AT4G17540, HSA32, AT2G03740, TCH2, ACS9, AT5G64490, ATS9, AT2G44175, AT1G11270, AT5G06570, AT5G62620, AT5G58800, AT3G13680, AT4G19160, AT4G23960, LHB1B2, MIR165a,
WRKY70, AT1G60095, AT2G41190, ALIS5, AT5G62110, AT3G18350, REV3, MEE65, LHY, AtS40-3, AT5G40945, AT4G12050, AT2G38970, ABCB28, AT5G45660, AT5G17795, AT1G74240, AT3G11530, AT1G71840, AT3G23160, AT3G49790, AT4G38405, AT1G17850, AT5G66770, AT3G51890,
PUP11, AT5G44400, AT2G15590, HCF109, AT3G13223, SPHK2, AT4G36600, AT2G15950, CUC1, AT2G08986, AT3G51940, AT1G06240, ACA2, SUO, AT2G18876, AT3G07860, CIB22, MYB12, RH1, AT5G24580, AT1G14205, DMP7, RPD1, AT2G40350, APG8A,
AT4G08760, AT2G44030, AT5G01760, AT4G39720, BTR1L, AT3G28320, MRE11, AT5G52547, AT2G43018, AT2G19210, AT5G19570, UGT84A2, AT2G18240, CSLC6, ECP63, AT1G68500, AT1G27420, UVH3, HON5, TBL45, HLL, AT3G29033, AT5G05220, AT1G79100, CYP705A5,
AT4G14490, UCP3, AT5G24210, RFNR2, AT5G41330, EXLA3, AT4G02940, VAP27-2, CPL5, AT3G07540, FRL2, AT5G45690, AT5G13500, AT5G46595, AT3G22670, AT2G29800, AT4G01040, AT3G53400, CID6, AT2G41870, AT1G20890, NPY3, AT5G67140, AT5G61040, AT4G00905,
AT5G18790, FNR2, BBX28, BRXL4, AT3G21781, GMI1, AT1G02810, AT1G63860, AT2G29770, BT2, AT1G76480, SAMTL, AT1G65130, NIP2, AT5G65535, AT3G01570, AT5G51830, ATL5, TIM10, AT5G14530, AT5G07170, PRS, AT2G14160, AT1G37000, AT4G10700,
AT4G29020, ERCC1, AT4G38401, AT1G58265, AT2G21860, RBR1, AT2G41130, AT5G43020, AT5G54540, ATHAL3B, AT4G13490, AT3G25240, UBC18, AT1G18773, AT2G44230, NPL41, SAH7, SETH1, AT4G08039, CLE3, CPFTSY, ABC4, PETE1, TAS1B, SIB1,
AT4G14100, GRP3S, AT2G10260, AT2G25430, HPR, AT2G42955, LHCB6, AT3G16990, Toc90, GCN2, AT1G75280, RSW10, AT5G11930, HCF244, SRPK4, AT5G62760, AUF1, RPS2, ARI11, AT1G44674, GDH2, AT2G04410, AT5G39350, RAS1, AT1G34500,
AT4G28380, PRR3, GSTU21, AT3G23080, PA200, AT1G62422, PYL7, AT3G44180, AT3G05260, AT5G04610, AT1G73570, AT4G09150, AT3G07500, MIR157d, UBC32, PUB9, CLH1, AT4G11990, TPK4, BPC3, AT5G64650, AT5G46020, NAC102, MLP165, CYP705A20,
AT3G03080, EMB3120, AT3G51730, CYP71B2, AT2G28990, AT4G34320, CYN, ABCB21, U60.1F, AT5G09820, AT3G53380, AT3G21755, NIMIN-2, bZIP52, AT3G45310, AT5G12040, BAM4, AT1G69150, AT4G38980, CPSRP54, AT4G32378, OFP7, AT1G67105, WAKL4, UGT89B1,
TRM34, BGLU25, AT1G61370, ATRER1A, AT2G30620, AT5G40670, AT1G72820, AT3G51200, BBD1, OTLD1, PRPL28, AT4G22960, AT5G49990, AT4G02800, AT5G14980, NRPD2A, AT5G46970, AT1G22767, AT3G58830, CIPK25, GRP2, EMB975, RLP57, AT1G07280, AT5G65130,
AT1G15830, DOF4.7, AT5G38890, AT4G27850, PIP5K6, AT2G17710, AT3G15220, AT3G03550, UMAMIT32, AT5G05330, PDIL2-2, MRL7, AT1G76185, GH9B5, AT1G80555, AT1G20070, AT4G30490, ASG3, AT2G46360, APK2B, DHAR2, LPA1, AT2G04680, AT3G14840, AT1G61970,
AT4G23880, AT5G03830, AT1G63240, AT2G39670, AT5G24820, CWINV5, AT1G20110, AT4G09520, AT4G11210, AT2G36950, TT12, GI, AT3G18560, AT3G12460, AT1G19960, RIPK, AT2G37870, PLAT2, AT2G44410, GL2, AT5G14011, CESA1, BAK1, PR1, AT5G43211,
AT1G02020, AT4G09587, HTB9, AT1G18780, AT1G28135, GATA19, NHX3, IRX14-L, AT5G46390, DAL1, UMAMIT34, MEF18, SSE1, MIR390a, AT4G22820, AT1G09460, NRP2, SPPA, EDA31, SRF3, AT5G54980, AT5G38200, AT5G52180, SEN1, AT3G22440,
UNE11, AT2G45406, AT3G01329, UGT73B1, HAI1, ERF12, CLPX, AT1G44960, AT3G21460, AT3G14910, AT5G04960, AT1G55525, AT3G46170, LEA, RLP16, TTL, CPL3, ASD1, NTF2A, UMAMIT7, AT5G35695, AT2G01370, AT4G33140, HSP17.6A, AT3G51220,
AT4G37510, AT3G48237, AT1G53025, AT3G02960, AT3G03420, AT1G48180, BRU6, AT2G42365, CPISCA, ACA8, AT5G45790, PDR2, FRS12, DMR6, AT3G49980, AT3G15920, EXO70H3, AT5G35910, AT4G13760, AT2G20670, AT2G36200, ASP3, AT1G20490, AT1G64130, LOG8,
SIP1, AT1G10090, AT1G77090, AT4G38810, CBR, AT2G04900, CLT2, AT5G66340, AT2G32320, AT2G39410, AT2G44370, AT3G09870, AT5G07600, EIF3K, emb2204, AT5G59990, AT5G01070, AT5G03905, AT5G65533, AT1G71180, AT4G16748, AT5G06220, AT1G60130, AT3G11825, MAKR6,
GIP1, AT3G52070, AT3G21590, AT5G41060, KAI2, ATG8G, AT2G23067, MS5, PEP7, AT5G63063, ATG8F, BIOF, PP2-A13, BPM1, UGD2, AT1G73180, ROH1, AT2G40430, AT1G52325, AT5G42500, AT5G53490, ALKBH2, AT1G72390, AT3G56570, AT2G19790,
MYB61, AtCaN2, AT5G48240, AT5G45840, AT4G14720, AT1G03520, ALP, AT5G61830, CSP3, AT5G54860, AT1G26200, AT3G28040, FLC, AT1G27050, AT1G07990, AT2G35880, AT1G72800, AT4G02450, AT5G51110, AT2G29820, AT3G15550, HMGB3, GBF2, AT5G44569, AT5G44860,
AT1G70280, MUTE, ACX2, AT1G12423, CRK23, AT5G18850, MYB27, TADA, CDC27a, AT5G46660, PCME, AT1G52680, AT1G12890, AT5G22460, U1A, AT1G27550, AT5G16140, AT3G25233, AT2G36261, CYP709B2, GSTU19, ABCB3, AT5G55950, AT4G18920, AT4G14500,
AT4G36790, AT5G51980, SIG4, AT1G77640, AT3G53390, AT5G53600, AT5G42050, AT5G38460, ACS11, AT4G30060, AT3G15940, AT3G15280, AT5G62580, AT5G24206, AT3G53830, AT5G56452, AT2G34340, MC4, AT5G35735, RVE2, HEB1, DRT112, AT4G25040, AL2, AT2G28600,
AT1G33330, NAC096, AT3G22940, EBF1, SERAT2;1, SQE6, AT2G21340, AT2G39390, AT5G39770, AT4G01985, AT2G39870, TOC1, AT2G21960, 4CL1, MYB6, QWRF2, AT2G47630, AT1G32710, AT3G44428, AT3G24517, Fes1C, AT1G69890, CYP712A1, AT4G16630, AT5G54145,
OPR2, AT3G06590, ER, AT5G37380, AT5G17740, AT1G33102, JAZ3, AT3G11690, AT3G22700, ARGOS, AT4G24630, AT5G45745, AT3G45950, AT4G14600, AT4G20760, AT3G08790, AT3G29305, AT2G15860, OTP81, AT2G47640, AT1G09660, AAE16, AT5G47180, AT4G28890, AT2G38010,
AT5G10590, MRPL11, AT3G60470, AT3G50690, AT5G23640, CHLI1, AT3G25597, MAP70-2, GolS5, EDA8, AT5G20580, AT1G02670, AT5G64980, WRKY62, AT4G29200, NAC012, AT3G10510, ANNAT7, 4CL2, TTA2, UMAMIT11, AT1G13780, AT3G42150, MYB5, SS2,
AT1G76010, AT2G45820, AAE14, EPC1, CLPR4, AT2G41610, AT4G12115, AT5G50115, CYP72A13, AT3G55680, ATB' BETA, AT4G03150, AT3G13950, AT2G29590, AT3G48390, TAF14, AT3G56390, MIR404, PHYLLO, AT3G55540, AT5G15510, AT5G65910, AT1G59790, AT1G28700, AT3G12130,
AT1G77932, AT2G25310, ARP8, ACR6, AT4G17612, AT3G02430, ARR9, APR3, AT3G45560, AT1G72410, AT1G25375, ABCG25, AT1G13200, IQD13, AT2G12462, GSTU25, PNC2, AT1G12870, AT1G51540, AT2G44020, AT4G33130, AT3G06210, AT1G68700, AT3G08670, HB28,
AT5G63130, GPX6, HUA2, AT5G10620, OBP3, AT1G21326, AT1G23100, AT5G24810, AT2G27420, AT2G32905, AT2G16980, AT5G61710, AT4G23103, WRKY75, AT1G19650, DVL21, DOF2, CSLE1, MIR420, AT5G07870, COL2, AMT1;3, AT5G47300, LCR62, AT2G13272,
AT4G24100, AT5G19090, CCOAMT, AT5G17670, RPT5A, HDG3, ACD2, MGT7, AT3G23270, AT5G19580, ATK3, AT2G04420, AT1G73390, AT4G15740, NTL8, AT3G04732, AT1G26720, AT5G18980, CLE27, AT2G36670, AT2G36300, AT1G53360, emb2735, KUP3, AT1G75730,
AT5G37980, BGAL7, SEC22, AT3G24180, AT5G56120, MKK10, FIM1, AT5G07970, ELF4-L4, CDF2, AT1G73560, AT1G77810, GATA15, HSFA3, AT2G15185, NAT12, AT5G63300, HHP5, AT2G18360, AT4G29400, AT4G33980, ZIP7, IDL4, AT5G26110, AT4G17650,
AT4G11845, AT3G27680, AT4G34180, CSLB01, AT1G04910, AT5G17700, AT4G20250, AT1G04700, DIN2, GH9B16, AT5G24940, PSAE-2, AT1G15260, MPK15, AT3G05155, RTFL6, AT3G21140, AT1G70740, AT4G03610, AT4G29960, AT5G15030, AT1G48820, ASY3, AT4G36850, MIR416,
AT5G07040, AT4G08330, DIN4, MEE3, AT5G55135, LCB1, XTH9, TBL36, PROPEP3, AT2G25610, EC1.5, Tic22-III, CAM3, AT5G17650, AT1G61200, AT1G27150, AT3G29240, PAP16, AT3G24830, AT2G43500, AT5G32440, ARL, TOC132, sks9, AT1G72230,
AT5G61190, AT5G67020, AT2G35310, EMB2766, GSTU7, LYK4, DGK2, PPC1, AT4G30760, ATAF1, UGT73B3, RAV2, HFR1, AT4G24160, AT2G31740, AT2G36145, TPR1, ENDO5, AT5G53380, FHY1, AT3G12430, AGL30, AT1G67820, AT2G25460, AT3G13525,
AT1G04500, AAP7, AT1G53660, RAB1A, AT3G06320, AT1G51645, ISU1, TAS3, AT3G06520, AT1G21510, AT2G25920, AT5G64180, AT3G04830, AT3G46630, AT5G58990, AT2G41020, TTL4, AT4G00560, AT5G09840, NPR3, BRXL1, GLYI4, MCM4, AT1G17615, AT3G50650,
AT2G03300, CCoAOMT1, BMY3, ABCI19, VHP2;2, AT5G39730, AT1G03140, AT4G36550, NET3B, GH3.9, AT5G16740, AT5G09800, CNX1, AT1G63950, WRKY67, AT2G44065, UGT76B1, ERD2, GolS10, AT3G04650, BCE2, EYE, AT5G14580, AT1G28610, AT3G57570,
BZIP53, AT1G33820, SCAR2, AT4G32380, ACA5, AT5G50140, AT3G62960, AT5G17950, AT4G26310, AT1G22110, AT1G30580, AT2G35050, AT3G01160, AT5G35290, AT1G32172, AT4G05497, ACR12, CRR42, AT5G46130, AT2G37960, AT1G02210, FAD2, KINESIN-12B, AT5G65470, AT5G03400,
ROPGEF7, XTH18, AT2G23890, AT3G28170, AT1G54310, NUDX25, PAO2, AT3G16560, AT4G38480, AT3G53640, AT4G09750, ABCG40, AT1G48960, AT5G58840, AT4G20690, AT5G17730, AT1G20230, CRT1a, MTA, AT1G73210, AT5G61820, NLM1, AT2G33440, AT2G46535, PHT4;2,
AT1G26460, YSL5, WNK4, AT3G58440, GSTL1, AT2G41710, IQD5, AT3G06870, AT5G24490, AT3G03410, AT1G55590, RANBP1, AT3G47341, AT2G20360, AT3G27831, AT1G64625, AT1G49330, AT3G15240, AT5G58400, AT3G05770, AT5G17100, AT1G48750, ATRAD17, AT3G24230, AT2G39400,
AT3G17940, CRF1, AT3G04130, AT4G30150, AT5G18450, NIP1;2, AT3G15290, GDPD2, MYB3R2, AT3G52040, SCL8, PUR5, AT5G57650, AT3G15930, AT5G05230, AT5G63190, EIF4A-2, HGO, SOUL-1, GSTF8, CRR22, BEN1, AT1G69570, AT1G07870, AT1G78230,
AT3G26360, CAT2, AT1G24580, PDV2, SCPL34, AT5G41860, REN1, PFI, AT5G59770, ENODL7, AT3G20640, ATS3, STY8, AT2G01630, FRS3, AT5G17090, DIM1B, ABCG41, AT4G33780, AT4G01860, AT5G49525, AT2G01640, AT2G24510, LSU3, ATP3,
ASB1, HAC2, DREB2A, AT3G53080, GUN1, AT2G43480, AT5G55180, AT5G43310, AT5G47290, AT5G11700, AT3G13227, AT2G23200, AT4G10500, AT3G05550, AT1G26790, AT3G23255, AT5G53340, GolS6, AT1G73875, RDR1, ATG8E, AT5G64480, GBF3, AT5G28465, AT2G22180,
AT1G70430, AT3G53940, AT2G46375, ULP1D, AT4G29850, AT5G02570, AT5G52850, AT4G32480, AT4G26240, AT3G15770, AT1G06360, CYP81D11, AT2G13125, AT3G59910, PCL1, AT3G56140, MYB105, AT5G61050, DPA4, AT4G09040, AT5G15660, HEME2, AT5G49400, TT16, AT5G22190,
AT4G19829, TRFL5, ATATH8, AT2G16365, RABA2c, AT5G62420, AT2G41790, AT3G11100, AT1G08410, AT5G35526, AT3G60972, PAP24, MKK8, AT2G24140, ATG8B, ARA4, AT3G10750, AT3G61750, AT4G01130, AT3G60730, AT2G46995, AT5G23180, AT1G62181, EMB2271, AT3G11830,
AT1G34340, AT4G39690, MCCA, APG5, AT1G27690, AT1G63290, ORP1C, MIR391, PRR5, AT1G05860, AT1G54355, PANC, DER2.2, AT5G04730, AT1G61240, AT1G78020, CYP96A5, AT5G42510, AT5G43540, AT4G36980, AT1G03150, RDM1, RPA2, AT5G50460, AT4G19140,
AT5G10980, DCL2, AT2G41342, AT3G54190, DOGT1, CGR3, SSP5, CRY3, RPL27, THIC, AT3G41979, AT5G54870, SPPL2, AT5G41890, AT5G66470, AT5G34871, AT5G49320, AGT2, AT1G72550, AT1G62070, UGT73B2, AT4G11350, AT1G26090, NAC032, CIPK16,
AT5G17250, CIPK12, AT5G40290, AT5G52430, BGLU4, PUP10, AT4G39050, AT2G22880, JAC1, AT1G79160, AT5G44060, RIBA2, AT4G20230, AT5G02502, AT5G63080, AT3G26130, DMP1, AT3G45955, Y14, IDD1, AT3G62780, NDT2, AT3G15548, PS2, PYE,
AT2G22955, AT5G51280, AT4G35720, AT2G47710, PCFS4, AT4G04370, HSI2, PnsB1, AT2G44310, VIT1, AT5G57655, AT4G30500, GEA6, UMAMIT19, AT1G30630, ZIFL2, AT5G34882, PTAC3, PP2-A15, AGO1, AT5G52220, RAB28, AT3G02370, AT4G03010, AT5G39450,
AT2G27330, AIB, AT2G24250, AT4G28800, AT5G22794, AT5G50136, AT3G59330, YUC8, AT3G49970, AT2G40480, SUMO5, AT2G22080, ETP1, AT5G57567, AT1G26680, PIN5, AT2G25260, AT3G25727, AT4G31330, AT4G32030, AT1G70960, AT3G62422, TBP1, AT5G01790, AT5G54865,
URH1, AT1G16790, AT1G18270, AT1G53120, AT1G01910, AT5G60400, AT5G22430, NDT1, RTNLB13, CP33, AT2G03000, MAPKKK6, AT1G56270, AUG1, AT2G21040, NUDT22, CAT5, SDR3, AT2G14290, AT2G18190, SNX2b, AT5G05310, LBD39, THA2, LBD1,
GSTU2, AT5G44410, GGH3, ERF10, KCO2, AT3G32896, RABA4a, UBC31, GSA2, AT4G29610, DMS11, AT1G22160, AT1G70950, AT2G04830, CRK36, ABCB16, AT1G74730, AT5G44530, AT3G11110, STR18, AT1G05740, TAS1A, AT1G63880, AT3G26580, ATSDI1,
AT1G60640, AT5G63290, AT5G02090, CXIP4, AT5G03406, PMDH2, AT4G33905, AT5G41900, AT2G18370, AT5G66910, MRL7-L, YSL3, AT3G20690, AT2G34585, LCR54, AT4G26480, EER5, PBA1, AT3G04320, HB-7, VTC2, CCP2, AT1G72510, HBT, AT4G24140,
GLR2.4, P40, AT2G41600, PIMT2, CRR3, UMAMIT6, AT5G46874, ATI2, AT4G11355, AT5G10340, AT3G23660, AT2G41920, AT2G21920, AT3G45530, AT5G48690, AT4G38310, AT1G47330, GSTU20, UMAMIT10, CP1, RCI3, AT1G03810, PTAC18, AT5G03100, DER1,
MYB63, AT2G33640, CYCD1;1, AT1G21350, AT5G03010, GRX480, AT5G54370, AT3G46720, KRP6, MEF20, AT5G22070, DCF, AT4G36052, AT5G01732, AT3G07150, AT2G46300, HDG12, AIP2, AT5G64430, AT5G18200, ROPGEF6, CYP71B3, ETR1, AT5G16375, UMAMIT2,
AT2G39865, AT4G21500, LTI78, AT1G52590, AT4G12617, AT3G02390, AT5G51310, TBL42, AT5G64395, FLS5, AT1G34420, AT5G64730, AGL8, AT1G12663, PI4K GAMMA 7, SCRL1, AT4G16920, TRFL3, CPK15, AT1G20100, AT1G14130, KICP-02, AT2G37240, MAF3, APP1,
AT5G16960, AT3G58080, PHB, EMB1006, ABAP1, AT2G01275, SEN2, AT3G11560, AT5G45200, LBD20, AT4G02320, NPQ7, AT3G61260, AT1G44000, ALDH5F1, AT5G41050, PP2-A8, AILP1, AT1G12064, RAPTOR2, AT4G34140, ADR1-L3, BBX27, UNE18, AT4G21260,
LHCB4.3, AMS, AT4G16105, TPS1, TIN1, AT5G19890, AT1G32430, AT5G64550, AT5G48700, AT1G06030, AT5G45180, AT3G12290, AT5G18950, SDD1, AT2G48030, AT4G35080, CNGC3, TDT, AT3G28510, AT3G07510, AT1G73885, INDH, EIF4A1, RPA70C, AT3G28430,
AT2G36695, SLD1, PRP2, AT4G08210, AT5G43640, CESA10, SKIP6, AT2G45590, AT4G33040, AT1G01890, AT2G28480, AT3G04970, ACR11, EME1B, RABA4C, NTMC2T2.1, PREP2, AT3G30160, KNAT4, SQP1, AT5G24060, GDI2, RAB1C, AT5G25280, SERPIN1,
ERF2, CYCA1;2, AT4G24530, AT3G58140, AT4G29580, AT5G19729, AT2G43340, AT3G15860, AT2G31690, MAPKKK18, SRG3, PLPB, AT2G27340, AT2G36940, AT5G39970, AT2G47010, AT2G39000, AT3G48240, MYB43, AT5G45740, AT3G51250, AT2G05530, WAVH2, AT1G16670, AT5G43140,
FLA15, CBF4, AT1G09200, AT5G42680, AT5G28052, EXT3, RABA1c, SRF2, PRA1.A3, IMD2, AT1G04960, GLR1.3, SWI2, AT3G18930, AT5G19240, AT5G49860, AT5G21125, AT4G32295, NCBP, AT2G47720, PPa2, AT1G64370, AT2G48020, LACS7, AT4G22630,
AT4G35980, AT4G10730, GH3.3, AAH, AT3G44190, CYP89A6, AT5G17190, AT4G33150, AT2G30000, WRKY54, AT3G52130, AT1G68526, AT4G26630, AT3G60490, SYP122, FBL17, AT4G34840, AT1G03340, CYP71A15, GTL1, AT1G66110, MAML-4, AT5G62820, AT1G69485, AT5G55045,
RUG2, AT5G38500, AT4G08876, AT3G24820, AT5G60250, AT3G24190, VCS, CYP86C4, AT2G39950, ACL5, AT1G30170, NAC076, GATA27, AT1G05785, THA1, NUDT12, AT3G24610, ABCC3, AT4G20350, HAT2, AT2G23960, PLL5, AT2G28270, CPA, FACE2,
AT4G09120, GRXS13, AT2G31432, AT1G75810, AT3G07850, AT3G03100, LHCB2.3, CNX3, TRFL8, AT1G64255, RIBA3, ERF-1, EDA9, IGMT5, AT1G16500, AT2G25737, NAGK, AT4G29950, WRKY47, AT1G02660, AGL51, AT5G59230, MIR158b, AT1G03440, AT1G16870,
ABCI21, AT4G24420, bHLH071, AT3G63380, AT5G45120, YCF37, RAD9, AT1G12440, AT1G65541, AT1G21400, AT2G39580, AT2G29780, LBD31, AT3G12870, AT3G01850, AT4G14622, AT4G32440, MNS2, LCV2, PP5.2, AT3G11800, SWEET7, AT1G50590, AT5G46270, AT4G39420,
PRR9, AT5G66480, TIR1, PIN4, AT4G27980, LDOX, AT2G28720, AT3G47250, DJ1A, HST, AT1G11230, AT1G04501, RGL2, AT5G13760, AT5G44440, AT4G11610, AT5G05550, AT3G15650, AT4G27280, AT5G44760, AT3G15180, AOX2, AT4G36820, AT1G67875, AT4G04315,
LTO1, AT1G06000, AT1G30640, LCR59, AT5G09443, AT4G13530, ALMT9, AT5G65260, AT1G31790, FMO, AT1G31150, AT3G20170, SDC, AT5G17073, AT3G19235, CCB3, A/N-InvA, AT1G70750, CTF7, RALFL32, AT1G80540, AT5G38790, CAF1, URE, WRKY51,
AT5G07940, AT5G57210, XTH6, TIM17-1, AT1G70630, HDA9, AMY3, POP2, AT5G22140, AT2G39130, AT1G19680, LCR12, AT1G01490, AT5G66050, AT5G20310, SPHK1, AT4G13030, AT2G45840, AT2G02880, SESA5, AT1G22600, AT4G25330, TOZ, AT1G05340, AT1G73980,
IAA9, VAB1, AT2G24696, RCA, AT3G21770, AT4G36635, AT1G08120, RTFL5, AT5G56590, PRK1, CAF1b, AT5G42895, AT3G05080, CYP82C4, AT4G14900, RPB5E, AT3G02330, AT3G22690, ROP9, SCRL7, AT1G21610, AT3G53040, AT4G11190, MIR159a, AT2G35840,
CNX7, AT1G77400, AT3G63510, ACD32.1, AT3G03790, AT1G20135, AT1G45150, AT1G14518, AT3G26935, AT2G20620, DiT1, MIR172b, AGC2-1, RLK, AT1G28720, AT3G03290, AT5G15220, FRD3, WRKY42, Plsp2A, MAX2, AT1G55820, AT5G64400, ICK5, AT5G44568,
AT1G73660, IAGLU, UNE5, AT4G29640, AT3G58320, AT4G35670, PSAE-1, AT3G42148, AT1G13470, LEA7, AT1G09800, AT5G27460, GSTU22, SIB2, CYP72A15, ASIL2, AT5G54760, AT5G13900, AT2G29628, AT5G01030, ABCA7, AT2G43150, AT1G72125, AT3G09550, AT1G51355,
RMA2, AtATG18a, BOR4, AT2G19400, TRP1, SFH12, AT2G43090, NUDT2, AT2G38430, AT4G38410, MYB48, CMPG2, AT2G17670, NAC047, AT1G71170, LBD41, AT4G07524, AT2G44800, FKD1, AT3G20555, AT2G27720, GulLO3, P5CS1, AT5G43550, AT2G37780,
AT5G54350, AT5G49540, AT4G18580, AT1G25550, CYCD4;1, AT1G76360, BAP2, AT5G52750, PRA1.E, AT5G17280, AT5G01542, PGR5-LIKE A, AT3G50910, DUF6, AT5G53360, AT3G09950, AT5G04440, AT3G22560, AT1G14686, AT3G02420, ALPHA-VPE, AT5G05250, AT4G00752, RABG3B, HB32,
CYP76C1, AT2G27800, AT1G78410, TBL22, AT5G02860, AT5G41850, AT1G26400, TTN1, AT3G59580, PIRL6, CORI3, AGL46, EMB269, AT3G23060, MIR396b, HCF152, RLP22, AT4G28815, BZIP49, AT5G18910, FOP1, AT1G06070, AT5G03980, WOX12, AT5G50230,
AT5G19930, AT3G25160, AT1G19660, ALDH2C4, AT5G44520, RKP, AT1G26762, HSL1, AT3G04820, AT2G45720, PMDH1, AT3G57020, AT1G17860, AT3G05860, AT2G05430, MYB30, ITPK1, ATS1, GH9A1, AT5G37240, CSLG3, CYP97A3, AT1G78995, AT1G46554, AT5G66270,
AT3G09960, eIF4E3, SIZ1, AT1G22060, AT5G02220, AT2G17043, AT4G16140, AT4G22285, AT3G57970, AT5G19960
